Organism: Rattus norvegicus
Source: Rat Genome Database disease ontology annotations
Evidence codes: ISO sequence orthology

Genes annotated directly (1):
- Sox9 (SRY-box transcription factor 9): ISO from ClinVar; ISO from OMIM

Disease: 46,XX sex reversal 2
A 46,XX sex reversal that has material basis in heterozygous duplication or triplication of a 68-kb regulatory region -584 to -516 kb upstream of the SOX9 gene on chromosome 17q24.
Identifier: DOID:0111763
Synonyms: chromosome 17q24 duplication syndrome; SRXX2
Parent terms: is a autosomal dominant disease; is a 46,XX sex reversal; is a 46 XX gonadal dysgenesis
